Organism: Homo sapiens
Source: Enrichr library Rummagene kinases
Set type: gene sets mined from supplementary tables of open-access papers
Resource: https://rummagene.com/

Genes (18):
RNF13, ATRX, ZFR, SKIC3, PPP1R12B, TMF1, OSER1, NPEPPS, JMJD1C, NOAZFP, ZMYND11, NR3C2, ATP2B1, VAMP3, NUP58, MBNL1, MIOS, RLF

Gene set: PMC8200445-JCSM-12-629-s002.xlsx-RET Vs disuse-Unnamed 45 RET
Study: PMC8200445
